Organism: Mus musculus
Source: MSigDB 2026.2.Mm, GO biological process

Members (13):
Bpgm, Chd4, Cygb, Hba-a1, Hba-x, Hbb-bh1, Hbb-bh2, Hbb-bs, Hbb-y, Hbq1a, Hbq1b, Mb, Ngb

Gene set: GOBP_OXYGEN_TRANSPORT
oxygen transport
Exact source: GO:0015671
